Organism: Homo sapiens
Source: miEAA, GO Annotations indirect mature

microRNAs (86):
hsa-let-7a-5p, hsa-let-7b-5p, hsa-let-7c-3p, hsa-let-7c-5p, hsa-let-7d-5p, hsa-let-7e-5p, hsa-let-7f-5p, hsa-let-7g-5p, hsa-let-7i-5p, hsa-miR-1-3p, hsa-miR-1252-3p, hsa-miR-139-5p, hsa-miR-142-5p, hsa-miR-202-3p, hsa-miR-25-3p, hsa-miR-297, hsa-miR-299-5p, hsa-miR-29b-1-5p, hsa-miR-30a-5p, hsa-miR-30b-5p, hsa-miR-30c-5p, hsa-miR-30d-5p, hsa-miR-30e-5p, hsa-miR-3119, hsa-miR-3126-5p,
hsa-miR-3145-5p, hsa-miR-3188, hsa-miR-32-5p, hsa-miR-3202, hsa-miR-340-5p, hsa-miR-363-3p, hsa-miR-3662, hsa-miR-3663-5p, hsa-miR-367-3p, hsa-miR-369-3p, hsa-miR-378a-5p, hsa-miR-3927-3p, hsa-miR-3942-5p, hsa-miR-4422, hsa-miR-4432, hsa-miR-4458, hsa-miR-4500, hsa-miR-4510, hsa-miR-4527, hsa-miR-4533, hsa-miR-4684-3p, hsa-miR-4698, hsa-miR-4703-5p, hsa-miR-4747-5p, hsa-miR-4793-5p,
hsa-miR-484, hsa-miR-495-3p, hsa-miR-5087, hsa-miR-5196-3p, hsa-miR-5196-5p, hsa-miR-548g-3p, hsa-miR-5590-3p, hsa-miR-567, hsa-miR-5688, hsa-miR-569, hsa-miR-5695, hsa-miR-580-5p, hsa-miR-6077, hsa-miR-6079, hsa-miR-6127, hsa-miR-6129, hsa-miR-6130, hsa-miR-6133, hsa-miR-6503-5p, hsa-miR-6753-3p, hsa-miR-6831-5p, hsa-miR-6834-5p, hsa-miR-6835-3p, hsa-miR-6838-3p, hsa-miR-6875-5p,
hsa-miR-7-1-3p, hsa-miR-7-2-3p, hsa-miR-7-5p, hsa-miR-7107-3p, hsa-miR-876-3p, hsa-miR-877-5p, hsa-miR-92a-3p, hsa-miR-92b-3p, hsa-miR-95-5p, hsa-miR-9500, hsa-miR-98-5p

microRNA set: mesenchyme migration (GO:0090131)
